# attention deficit hyperactivity disorder

Organism: Homo sapiens
Source: Rat Genome Database disease ontology annotations
Evidence codes: EXP inferred from experiment; IAGP association of genotype and phenotype; IDA direct assay; IEP expression pattern; IGI genetic interaction; ISO sequence orthology; ISS sequence or structural similarity

A specific developmental disorder that is characterized by co-existence of attentional problems and hyperactivity, with each behavior occurring infrequently alone and symptoms starting before seven years of age.

Genes annotated directly (251):
- ACP1: IAGP PMID:12231445
- ACTG1: IAGP from ClinVar PMID:22366783; IAGP from ClinVar PMID:25741868
- ACTL6A: IAGP from ClinVar PMID:25741868
- ADGRB1: IAGP from ClinVar PMID:25741868
- ADGRG1: IAGP from ClinVar PMID:18414213
- ADGRL3: EXP from CTD PMID:22405201; ISS from MouseDO
- ADRA2A: IAGP PMID:16178932; IAGP PMID:19150055
- AFF2: IAGP from ClinVar; IAGP from ClinVar PMID:25741868
- ALX4: IAGP from ClinVar PMID:19692347
- ANKRD11: IAGP from ClinVar; IAGP from ClinVar PMID:18414213; IAGP from ClinVar PMID:21782149; 1 more
- ANKRD17: IAGP from ClinVar PMID:25741868
- AR: IAGP PMID:10380986
- ARID1A (AT-rich interaction domain 1A): IAGP from ClinVar PMID:25741868; IAGP from ClinVar PMID:28492532
- AS3MT: EXP from CTD PMID:25461954
- ASH1L: IAGP from ClinVar PMID:25741868
- ASXL3: IAGP from ClinVar; IAGP from ClinVar PMID:25741868
- ATRX (ATRX chromatin remodeler): IAGP from ClinVar PMID:10632111; IAGP from ClinVar PMID:25741868
- B9D1: IAGP from ClinVar PMID:17576681
- BAIAP2: IAGP from ClinVar PMID:19733838; IAGP PMID:24377651
- BCORL1 (BCL6 corepressor like 1): IAGP from ClinVar PMID:25741868
- BDNF: treatment, ISO PMID:25061595
- BRAT1: IAGP from ClinVar PMID:22279524
- BRSK2: IAGP from ClinVar PMID:25741868
- C12orf57: IAGP from ClinVar PMID:25741868
- CACNA1A (calcium voltage-gated channel subunit alpha1 A): IAGP from ClinVar PMID:10371528; IAGP from ClinVar PMID:15173248; IAGP from ClinVar PMID:17576681; 1 more
- CACNA1B (calcium voltage-gated channel subunit alpha1 B): IAGP from ClinVar PMID:25741868
- CACNA1H: IAGP from ClinVar PMID:25741868
- CACNA1S (calcium voltage-gated channel subunit alpha1 S): IAGP from ClinVar PMID:25741868
- CALM1: IAGP from ClinVar PMID:25741868
- CALY: EXP from CTD PMID:30753204; IAGP PMID:16172615; ISO PMID:19690230
- CASK (calcium/calmodulin dependent serine protein kinase): IAGP from ClinVar PMID:25741868
- CDH23: IAGP from ClinVar PMID:28492532
- CDK13: IAGP from ClinVar PMID:25741868
- CDK20: IAGP from ClinVar PMID:28327206
- CELSR1 (cadherin EGF LAG seven-pass G-type receptor 1): IAGP from ClinVar PMID:25741868
- CFTR: IAGP from ClinVar PMID:12955726; IAGP from ClinVar PMID:16199547
- CHD2: IAGP from ClinVar; IAGP from ClinVar PMID:25384982
- CHD8: IAGP from ClinVar; IAGP from ClinVar PMID:28492532
- CHRNA4: EXP from CTD PMID:21748252
- CHRNA7: ISO PMID:14970827
- CHRNB2: EXP from CTD PMID:21748252; ISS from MouseDO
- CIC: EXP from CTD PMID:28288114; IAGP from ClinVar; IAGP from ClinVar PMID:25741868
- CLCN1: IAGP from ClinVar PMID:10737121
- CLCN4 (Cl-/H+ antiporter 4): IAGP from ClinVar PMID:25741868
- CNOT1: IAGP from ClinVar PMID:25741868
- CNR1: EXP from CTD PMID:22034972
- CNTN4: IAGP from ClinVar PMID:18349135
- COL18A1 (collagen type XVIII alpha 1 chain): IAGP from ClinVar PMID:28492532
- COL4A1: IAGP from ClinVar PMID:3691802
- COMT: EXP from CTD PMID:10490706 | susceptibility, IAGP PMID:19946713 | treatment, IDA PMID:27121430
- COQ4: IAGP from ClinVar PMID:25658047
- CPT2: IAGP from ClinVar PMID:12673791
- CREBBP: IAGP from ClinVar; IAGP from ClinVar PMID:25741868
- CRY1: IAGP from ClinVar PMID:32538895; ISS from MouseDO
- CTC1: IAGP from ClinVar PMID:22267198
- CTCF: IAGP from ClinVar PMID:25741868
- CUL3: IAGP from ClinVar PMID:28492532
- DBH: IAGP PMID:12707943
- DCDC2: IAGP PMID:27501527
- DDX3X (DEAD-box helicase 3 X-linked): IAGP from ClinVar PMID:25741868; IAGP from ClinVar PMID:33504798
- DEAF1: IAGP from ClinVar PMID:25741868; IAGP from ClinVar PMID:28492532
- DENND5B: IAGP from ClinVar PMID:25741868
- DEPDC5: IAGP from ClinVar PMID:23542697
- DHX30: IAGP from ClinVar PMID:25741868
- DHX36: IAGP from ClinVar PMID:25741868
- DHX37: IAGP from ClinVar PMID:28492532
- DNMT3A: IAGP from ClinVar; IAGP from ClinVar PMID:25741868; IAGP from ClinVar PMID:28492532
- DOCK3: IAGP PMID:14569117
- DOCK7: IAGP from ClinVar PMID:17576681
- DRD2: EXP from CTD PMID:17671965
- DRD4: EXP from CTD PMID:14699430; IAGP from ClinVar; IAGP from OMIM; 11 more | severity, IAGP PMID:15909295; IAGP PMID:17679637 | susceptibility, IAGP PMID:9118321 | treatment, IGI PMID:23083021
- DRD5: EXP from CTD PMID:14699430; IAGP PMID:11032390; IAGP PMID:14699430 | susceptibility, IAGP from OMIM
- DYNC1H1: IAGP from ClinVar; IAGP from ClinVar PMID:25741868
- DYRK1A: IAGP from ClinVar PMID:25741868
- EP300: IAGP from ClinVar; IAGP from ClinVar PMID:25741868
- FAT1: IAGP from ClinVar PMID:25741868
- FGD1: EXP from CTD PMID:15809997
- FOXP1: IAGP from ClinVar; IAGP from ClinVar PMID:25741868
- FOXP2: IAGP PMID:22504457
- FTSJ1: IAGP from ClinVar PMID:25741868
- GIT1: EXP from CTD PMID:21499268; IAGP PMID:21499268; ISS from MouseDO
- GJB2: IAGP from ClinVar PMID:10204859; IAGP from ClinVar PMID:10377081; IAGP from ClinVar PMID:10508996
- GK: IAGP from ClinVar; IAGP from ClinVar PMID:25741868
- GNAO1: IAGP from ClinVar PMID:25741868
- GNAS: IAGP from ClinVar PMID:11600516; IAGP from ClinVar PMID:25741868
- GNB1: IAGP from ClinVar PMID:25741868; IAGP from ClinVar PMID:28492532
- GNB5: IAGP from ClinVar PMID:25741868
- GRIA1: IAGP from ClinVar PMID:23033978
- GRIN1: IAGP from ClinVar PMID:28492532
- GRIN2B: ISO PMID:18571865; ISO PMID:22777493
- GRIN3A: ISO PMID:26048425
- GRM1 (glutamate metabotropic receptor 1): EXP from CTD PMID:22138692
- GRM5: EXP from CTD PMID:19546859
- GRM7: EXP from CTD PMID:22138692
- GRM8 (glutamate metabotropic receptor 8): EXP from CTD PMID:22138692; IAGP PMID:22138692
- HGSNAT: IAGP from ClinVar PMID:25741868
- HIVEP1: IAGP from ClinVar PMID:28327206
- HMGCR: IAGP PMID:35642741
- HPRT1: IAGP from ClinVar PMID:25741868
- HTR1B: IAGP PMID:12556913
- IQSEC2: IAGP from ClinVar PMID:28492532
- KAT6A: IAGP from ClinVar PMID:25741868
- KAT6B: IAGP from ClinVar PMID:25741868
- KCNA1: IAGP from ClinVar PMID:25741868
- KCNB1 (potassium voltage-gated channel subfamily B member 1): IAGP from ClinVar PMID:25741868
- KCNJ2: IAGP from ClinVar PMID:16217063
- KCNT1: IAGP from ClinVar PMID:28492532
- KDM5C (lysine demethylase 5C): IAGP from ClinVar PMID:15586325; IAGP from ClinVar PMID:25741868
- KIF1A: IAGP from ClinVar PMID:25265257; IAGP from ClinVar PMID:25741868
- KIF4A: IAGP from ClinVar PMID:24812067
- KIF7: IAGP from ClinVar PMID:25741868
- KMT2A: IAGP from ClinVar; IAGP from ClinVar PMID:25741868
- KMT2D: IAGP from ClinVar PMID:22126750
- KMT2E: IAGP from ClinVar PMID:25741868
- L1CAM: IAGP from ClinVar PMID:25741868
- LAMA1: IAGP from ClinVar PMID:25741868
- LAMA2 (laminin subunit alpha 2): IAGP from ClinVar PMID:28492532
- LGALS3: ISO PMID:20557304
- LHX2: IAGP from ClinVar PMID:25741868
- LNX2: IAGP from ClinVar PMID:25741868
- LRPPRC: IAGP from ClinVar PMID:25741868
- LRRC7: IAGP from ClinVar PMID:39256359
- LZTR1: IAGP from ClinVar PMID:25741868
- MACF1: IAGP from ClinVar PMID:25741868
- MAP1B: IAGP from ClinVar PMID:25741868
- MAPK8IP3: IAGP from ClinVar PMID:25741868
- MAST3: IAGP from ClinVar PMID:25741868
- MAU2 (MAU2 sister chromatid cohesion factor): IAGP from ClinVar PMID:25741868
- MBD5: IAGP from ClinVar PMID:25741868
- MECP2: IAGP from ClinVar PMID:11007980
- MED12: IAGP from ClinVar; IAGP from ClinVar PMID:25741868
- MEF2C (myocyte enhancer factor 2C): IAGP from ClinVar PMID:25741868
- MINK1: IAGP from ClinVar PMID:25741868
- MIR96: susceptibility, IAGP PMID:23906647
- MITF: IAGP from ClinVar PMID:10578055
- MMP9: severity, IEP PMID:24633733
- MRTFB (myocardin related transcription factor B): IAGP from ClinVar PMID:25741868
- MT-ND1: IAGP from ClinVar PMID:15466014
- MTHFR: IAGP from ClinVar PMID:25741868 | susceptibility, IAGP PMID:21897766
- MTOR (mechanistic target of rapamycin kinase): IAGP from ClinVar; IAGP from ClinVar PMID:23636326
- MYCN: IAGP from ClinVar PMID:25741868
- MYH14: IAGP from ClinVar PMID:25741868
- MYO15A: IAGP from ClinVar PMID:17546645
- MYO7A: IAGP from ClinVar PMID:16449806; IAGP from ClinVar PMID:25741868
- MYT1L: IAGP from ClinVar PMID:25741868
- NAA10: IAGP from ClinVar PMID:25741868
- NACC1: IAGP from ClinVar PMID:28492532
- NALCN: IAGP from ClinVar PMID:25741868
- NARS1 (asparaginyl-tRNA synthetase 1): IAGP from ClinVar PMID:25741868
- NAV3: IAGP from ClinVar PMID:25741868
- NEXMIF (neurite extension and migration factor): IAGP from ClinVar PMID:25741868; IAGP from ClinVar PMID:28492532
- NF1: IAGP from ClinVar PMID:10712197; IAGP from ClinVar PMID:16944272
- NFIB: IAGP from ClinVar PMID:25741868
- NFIX (nuclear factor I X): IAGP from ClinVar PMID:25741868
- NHS: IAGP from ClinVar PMID:14564667
- NIPBL: IAGP from ClinVar PMID:15318302
- NLGN4X: IAGP from ClinVar PMID:18093521; IAGP from ClinVar PMID:25741868
- NR3C1: ISO PMID:26820676
- NRXN1: IAGP from ClinVar; IAGP from ClinVar PMID:18179900
- NSD1: IAGP from ClinVar PMID:25741868
- NSD2: IAGP from ClinVar; IAGP from ClinVar PMID:25741868
- NTRK1: IAGP from ClinVar PMID:25741868
- NTRK2: treatment, ISO PMID:25061595
- OPHN1 (oligophrenin 1): IAGP from ClinVar PMID:25741868
- PAK3: IAGP from ClinVar PMID:25741868
- PAX5: IAGP from ClinVar PMID:35094443
- PAX8: IAGP from ClinVar PMID:25741868
- PHIP: IAGP from ClinVar; IAGP from ClinVar PMID:25741868
- PHLPP1: IAGP from ClinVar PMID:25741868
- PIGO: IAGP from ClinVar PMID:28492532
- PLCB1: IAGP from ClinVar PMID:25741868
- PLCG1: IAGP from ClinVar PMID:25741868
- PMM2: IAGP from ClinVar PMID:10386614
- PNPO: IAGP from ClinVar PMID:15772097
- POGZ: IAGP from ClinVar PMID:25741868
- PPP2R5C: IAGP from ClinVar PMID:25741868
- PRKCZ: IAGP from ClinVar PMID:25741868
- PTEN: IAGP from ClinVar PMID:11886535; IAGP from ClinVar PMID:17873119
- PTPN11: IAGP from ClinVar PMID:11992261
- PTPN23: IAGP from ClinVar PMID:28492532
- PTPRD: EXP from CTD PMID:19546859
- QARS1: IAGP from ClinVar; IAGP from ClinVar PMID:24656866
- RAI1: IAGP from ClinVar PMID:25741868
- RBBP5: IAGP from ClinVar PMID:25741868
- RELN: IAGP from ClinVar PMID:25741868
- RFX3: IAGP from ClinVar PMID:25741868
- RHOBTB2: IAGP from ClinVar PMID:25741868
- RPS6KA3: IAGP from ClinVar PMID:10094187; IAGP from ClinVar PMID:25741868
- SASS6: IAGP from ClinVar PMID:21273447
- SATB2 (SATB homeobox 2): IAGP from ClinVar PMID:25741868
- SCN1A: IAGP from ClinVar PMID:17054684; IAGP from ClinVar PMID:25741868
- SCN2A: IAGP from ClinVar PMID:25741868
- SCN3A: IAGP from ClinVar PMID:28492532
- SCN8A: IAGP from ClinVar PMID:25741868
- SDHA (succinate dehydrogenase complex flavoprotein subunit A): IAGP from ClinVar PMID:20484225
- SETD2: IAGP from ClinVar PMID:28492532
- SETD5: IAGP from ClinVar; IAGP from ClinVar PMID:25741868; IAGP from ClinVar PMID:28492532
- SH3TC2: IAGP from ClinVar PMID:20220177
- SHANK1: IAGP from ClinVar PMID:25741868
- SHANK2: IAGP from ClinVar; IAGP from ClinVar PMID:25741868
- SHANK3: IAGP from ClinVar; IAGP from ClinVar PMID:25741868
- SIN3A: IAGP from ClinVar PMID:28492532
- SKI: IAGP from ClinVar PMID:25741868
- SLC2A1: IAGP from ClinVar PMID:18403583
- SLC6A1: IAGP from ClinVar; IAGP from ClinVar PMID:25741868; IAGP from ClinVar PMID:28492532
- SLC6A3: EXP from CTD PMID:12699766; IAGP PMID:12915833; ISS from MouseDO
- SLC6A4: severity, IAGP PMID:27430630
- SMAD3: IAGP from ClinVar PMID:25741868
- SOS1: IAGP from ClinVar PMID:17143282
- SP4: IAGP from ClinVar PMID:25741868
- SPEN: IAGP from ClinVar PMID:25741868
- SPNS1: IAGP from ClinVar PMID:25741868
- SPRED1: IAGP from ClinVar PMID:19920235
- SPTBN1: IAGP from ClinVar PMID:25741868
- STAG2 (STAG2 cohesin complex component): IAGP from ClinVar; IAGP from ClinVar PMID:25741868; IAGP from ClinVar PMID:28492532
- STS: EXP from CTD PMID:18413370
- STX1B: IAGP from ClinVar PMID:18691641
- SYP: IAGP from ClinVar PMID:25741868
- TACR1: EXP from CTD PMID:19204064; ISS from MouseDO
- TAOK1: IAGP from ClinVar PMID:25741868
- TBR1: IAGP from ClinVar PMID:25741868
- TCF4: IAGP from ClinVar PMID:24126932
- TET3: IAGP from ClinVar PMID:25741868
- TMEM132D: IAGP from ClinVar PMID:25741868
- TMPRSS3: IAGP from ClinVar PMID:11907649
- TNRC6B: IAGP from ClinVar PMID:25741868
- TP63: IAGP from ClinVar PMID:10535733
- TPH1: IAGP PMID:16389593; IAGP PMID:20921119
- TPH2: EXP from CTD; IAGP from ClinVar; IAGP from ClinVar PMID:15167691; 3 more
- TRIO: IAGP from ClinVar PMID:25741868
- TRIP12: IAGP from ClinVar PMID:25741868
- TRMU: IAGP from ClinVar PMID:19732863
- TUBA1A: IAGP from ClinVar PMID:25741868
- TUBB4A: IAGP from ClinVar PMID:24526230
- TYR: IAGP from ClinVar PMID:13680365
- UBE2I: IAGP from ClinVar PMID:25741868
- UNC80: IAGP from ClinVar PMID:28492532
- UPF1: IAGP from ClinVar PMID:25741868
- USP9X: IAGP from ClinVar PMID:25741868
- UST: IAGP PMID:35642741
- UTP20: IAGP from ClinVar PMID:25741868
- VEGFA: ISO PMID:15178644
- VLDLR: IAGP from ClinVar PMID:25741868
- VWF: IAGP from ClinVar PMID:16985174
- WAC: IAGP from ClinVar; IAGP from ClinVar PMID:25741868
- WBP11: IAGP from ClinVar PMID:25741868
- WDR19: IAGP from ClinVar PMID:23683095
- WFS1: IAGP from ClinVar PMID:19042979; IAGP from ClinVar PMID:28492532
- WWOX: IAGP from ClinVar PMID:28492532
- ZBTB10: IAGP from ClinVar PMID:25741868
- ZNF532: IAGP from ClinVar PMID:25741868

Genes annotated directly: IAGP from ClinVar (62):
AKAP6, ATP10B, BAZ2B, BCL11A, BRWD3, CACNA1D, CAMK2A, CDC42BPB, CHAF1B, CNKSR2, CSMD2, CUL4B, CUX1, DAGLA, DLL1, DSCAM, EFHC1, ERBB4, FRMPD4, GLI2, GNAI1, HCN2, HECW2, HEPACAM, HMGB1,
HMGCS2, HNMT, IL1RAPL1, KDM5B, KIF5B, KMT2B, KMT5B, KPNA4, MAGED2, MBOAT7, MT-CO1, MYO6, NAA15, NARS2, NFIA, PAFAH1B1, PCDH19, PNKP, PRR12, RAD21, SAMHD1, SATB1, SOX11, SRRM2, STAG1,
SYNCRIP, SYT1, TBC1D9, TCF12, TCF20, TMEM47, TRRAP, TSPAN7, UNC13A, VPS13B, WDR83, ZIC1

Genes annotated directly: ISS from MouseDO (10):
- ATXN7 (ataxin 7)
- BRINP1 (BMP/retinoic acid inducible neural specific 1)
- CDH2 (cadherin 2)
- CDK5R1 (cyclin dependent kinase 5 regulatory subunit 1)
- CSNK1D (casein kinase 1 delta)
- PER1 (period circadian regulator 1)
- PTCHD1 (patched domain containing 1)
- SNAP25 (synaptosome associated protein 25)
- THRB (thyroid hormone receptor beta)
- THRSP (thyroid hormone responsive)

Shown not to apply (5):
- COMT : no association, IAGP PMID:24035255
- DRD4 : no association, IAGP PMID:10898895; IAGP PMID:11449395; IAGP PMID:15389764
- DRD5 : no association, IAGP PMID:15389755
- FOXP2 : no association, IAGP PMID:22504457
- MTHFR : no association, IAGP PMID:21819229

Further genes annotated to more specific terms (2):
CAPRIN1, RIC1

Identifier: DOID:1094
Synonyms: ADHD; attention deficit disorder; attention deficit disorders; attention deficit disorder with hyperactivity; attention deficit hyperactivity disorders; hyperactivity of childhood
Parent terms: is a Attention Deficit and Disruptive Behavior Disorders
Child terms with annotated genes: Attention Deficit-Hyperactivity Disorder 8 (1); LANGUAGE DELAY AND ATTENTION DEFICIT-HYPERACTIVITY DISORDER/COGNITIVE IMPAIRMENT WITH OR WITHOUT CARDIAC ARRHYTHMIA (1); Attention Deficit-Hyperactivity Disorder 7 (1); CATIFA Syndrome (1); NEURODEVELOPMENTAL DISORDER WITH LANGUAGE IMPAIRMENT, AUTISM, AND ATTENTION DEFICIT-HYPERACTIVITY DISORDER (1)
